Golgi stack
Danio rerio, Gene Ontology annotations

The set of thin, flattened membrane-bounded compartments, called cisternae, that form the central portion of the Golgi complex. The stack usually comprises cis, medial, and trans cisternae; the cis- and trans-Golgi networks are not considered part of the stack.

Identifier: GO:0005795
Synonyms: Golgi cisternae
Parent terms: is a Golgi apparatus subcompartment
Child terms with annotated genes: Golgi cisterna (57)
Aspect: cellular component
Evidence codes: IBA biological aspect of ancestor; IEA electronic annotation; ISS sequence or structural similarity

Genes annotated directly (4):
- marchf4a (membrane-associated ring finger (C3HC4) 4a): located in, ISS
- mgat4b (alpha-1,3-mannosyl-glycoprotein 4-beta-N-acetylglucosaminyltransferase B): is active in, IBA
- nsfa (N-ethylmaleimide-sensitive factor a): is active in, IBA
- vrk1 (VRK serine/threonine kinase 1): located in, ISS

Genes annotated directly: located in, IEA (7):
- sulf2a (sulfatase 2a)
- dnmbp (dynamin binding protein)
- marchf9 (membrane-associated ring finger (C3HC4) 9)
- si:ch73-91k6.2 (si:ch73-91k6.2)
- vcpip1 (valosin containing protein (p97)/p47 complex interacting protein 1)
- sulf2b (sulfatase 2b)
- arhgef38 (Rho guanine nucleotide exchange factor 38)

Further genes annotated to more specific terms (57):
atp2c1 b4galnt3a b4galnt3b b4galnt4a b4galnt4b b4galt2 b4galt3 b4galt4 b4galt5 b4galt7 chpf2 chpfa chpfb csgalnact1a csgalnact1b csgalnact2 ft1 ft2 fut7 fut8a fut8b fut9b.1 fut9b.2 fut9b.3 fut9b.5
fut9b.6 galnt1 galnt2 golga2 golga5 golph3b golph3l gosr1 gphra hace1 inpp5e necab3 psenen rab34b sar1aa scfd1 si:ch1073-440p11.2 si:dkey-199f5.8 slc30a5 slc30a7 sort1a sort1b st3gal1 st3gal1l st3gal2
st3gal3a st3gal3b st6gal1 st6gal2a uxs1 yipf6 zmp:0000001132
